Organism: Homo sapiens
Source: miEAA, GO Annotations indirect mature

microRNAs (40):
hsa-miR-1270 hsa-miR-1293 hsa-miR-211-3p hsa-miR-26b-5p hsa-miR-3127-5p hsa-miR-3154 hsa-miR-3185 hsa-miR-363-5p hsa-miR-3665 hsa-miR-4270 hsa-miR-4441 hsa-miR-4483 hsa-miR-4514 hsa-miR-4683 hsa-miR-4690-5p hsa-miR-4692 hsa-miR-4736 hsa-miR-4747-5p hsa-miR-4781-3p hsa-miR-506-5p hsa-miR-5196-5p hsa-miR-541-3p hsa-miR-6134 hsa-miR-620 hsa-miR-654-5p
hsa-miR-6745 hsa-miR-6748-5p hsa-miR-6754-5p hsa-miR-6756-5p hsa-miR-6757-5p hsa-miR-6766-5p hsa-miR-6769a-5p hsa-miR-6769b-5p hsa-miR-6808-5p hsa-miR-6880-5p hsa-miR-6893-5p hsa-miR-7515 hsa-miR-9-5p hsa-miR-940 hsa-miR-9500

microRNA set: lauric acid metabolic process (GO:0048252)
